Gene set: dok2
Organism: Homo sapiens
Source: Harmonizome dataset GeneRIF Biological Term Annotations
Set type: biological term
Association: gene-biological term associations from literature-supported statements describing functions of genes
Measurement: association by literature curation
docking protein 2, 56kDa. The protein encoded by this gene is constitutively tyrosine phosphorylated in hematopoietic progenitors isolated from chronic myelogenous leukemia (CML) patients in the chronic phase. It may be a critical substrate for p210(bcr/abl), a chimeric protein whose presence is associated with CML. This encoded protein binds p120 (RasGAP) from CML cells. [provided by RefSeq, Jul 2008] (NCBI Entrez Gene Database, 9046)

Genes (7):
CD200R1, RASA1, ITGA2, ITGB3, EGFR, DOK1, DOK2
